# extracellularly ATP-gated monoatomic cation channel activity

Organism: Rattus norvegicus
Source: Gene Ontology annotations
Aspect: molecular function
Evidence codes: IBA biological aspect of ancestor; IDA direct assay; IEA electronic annotation; IMP mutant phenotype; ISO sequence orthology; TAS traceable author statement

Enables the transmembrane transfer of a monoatomic cation by a channel that opens when ATP is bound by the channel complex or one of its constituent parts on the extracellular side of the plasma membrane.

Genes annotated directly (7):
- P2rx1 (purinergic receptor P2X 1): enables, IDA PMID:16934235; IEA; IBA; ISO
- P2rx3 (purinergic receptor P2X 3): enables, IDA PMID:12581826; IDA PMID:16934235; IDA PMID:7566119; IEA; 2 more
- P2rx4 (purinergic receptor P2X 4): enables, IDA PMID:12819199; IDA PMID:16934235; IDA PMID:8551329; IEA; 2 more
- P2rx5 (purinergic receptor P2X 5): enables, IDA PMID:12135987; IEA; IBA; ISO
- P2rx2 (purinergic receptor P2X 2): enables, IMP PMID:15317863; IDA PMID:16190872; IMP PMID:16857707; IDA PMID:16934235; 4 more
- P2rx7 (purinergic receptor P2X 7): enables, IDA PMID:17394459; IDA PMID:8614837; TAS; IEA; 2 more
- P2rx6 (purinergic receptor P2X 6): enables, IDA PMID:8786426; IEA; IBA

Identifier: GO:0004931
Parent terms: is a excitatory extracellular ligand-gated monoatomic ion channel activity; is a ATP-gated ion channel activity; is a ligand-gated monoatomic cation channel activity
